GO term: protein lysine delactylase activity
Species: Danio rerio
Database: Gene Ontology annotations
Description: Catalysis of the reaction: H2O + N6-lactoyl-L-lysyl-[protein] = (S)-lactate + L-lysyl-[protein].
Identifier: GO:0160216
Parent terms: is a catalytic activity, acting on a protein; is a deacylase activity
Aspect: molecular function
Evidence codes: IEA electronic annotation; ISS sequence or structural similarity

Genes annotated directly (1):
- hdac3 (histone deacetylase 3): enables, ISS; IEA
